Organism: Homo sapiens
Source: Human Phenotype Ontology gene annotations
Further genes annotated only to more specific terms: 760

Genes with this phenotype in their diseases (13):
- CREBBP (CREB binding lysine acetyltransferase): Menke-Hennekam syndrome (ORPHA:592574, frequent)
- LETM1 (leucine zipper and EF-hand containing transmembrane protein 1): Wolf-Hirschhorn syndrome (ORPHA:280, very frequent)
- PIGA (phosphatidylinositol glycan anchor biosynthesis class A): multiple congenital anomalies-hypotonia-seizures syndrome 2 (OMIM:300868, 1/1)
- NELFA (negative elongation factor complex member A): Wolf-Hirschhorn syndrome (ORPHA:280, very frequent)
- PIGG (phosphatidylinositol glycan anchor biosynthesis class G (EMM blood group)): Wolf-Hirschhorn syndrome (ORPHA:280, very frequent)
- DDX59 (DEAD-box helicase 59): Orofaciodigital syndrome type 5 (ORPHA:2919, frequent)
- NSD2 (nuclear receptor binding SET domain protein 2): Wolf-Hirschhorn syndrome (ORPHA:280, very frequent)
- CPLX1 (complexin 1): Wolf-Hirschhorn syndrome (ORPHA:280, very frequent)
- SEPHS1 (selenophosphate synthetase 1): Ververi-Brady syndrome 2 (OMIM:621325, 1/7)
- CTBP1 (C-terminal binding protein 1): Wolf-Hirschhorn syndrome (ORPHA:280, very frequent)
- NECTIN1 (nectin cell adhesion molecule 1): cleft lip/palate-ectodermal dysplasia syndrome (OMIM:225060)
- PPP2R3C (protein phosphatase 2 regulatory subunit B''gamma): XY type gonadal dysgenesis-associated anomalies syndrome (ORPHA:1770, frequent)
- MAGEL2 (MAGE family member L2): Schaaf-Yang syndrome (OMIM:615547)

Phenotype: Abnormality of the philtrum
An abnormality of the philtrum.
Identifier: HP:0000288
Synonyms: Abnormal philtrum; Abnormality of the infranasal depression; Abnormality of the paralabial region
Parent terms: is a Abnormal upper lip morphology
Child terms with annotated genes: Broad philtrum (49); Smooth philtrum (218); Short philtrum (268); Long philtrum (460); Deep philtrum (89); Hypoplastic philtrum (6); Tented philtrum (5); Narrow philtrum (4)
